# primary coenzyme Q10 deficiency 7

Organism: Rattus norvegicus
Source: Rat Genome Database disease ontology annotations
Evidence codes: ISO sequence orthology

A primary coenzyme Q10 deficiency that has material basis in an autosomal recessive mutation of the COQ4 gene on chromosome 9q34.11.

Genes annotated directly (2):
- Coq4 (coenzyme Q4): ISO from OMIM; ISO from ClinVar PMID:16199547
- Tsc2 (TSC complex subunit 2): ISO from ClinVar PMID:25741868

Identifier: DOID:0070244
Synonyms: COQ10D7; COQ4-related neonatal encephalomyopathy; neonatal encephalomyopathy-cardiomyopathy-respiratory distress syndrome
Parent terms: is a coenzyme Q10 deficiency disease
